microRNA set: Lymphoma, T-Cell
Species: Homo sapiens
Database: miEAA, HMDD precursor

microRNAs (31):
hsa-mir-101-1, hsa-mir-101-2, hsa-mir-125b-1, hsa-mir-125b-2, hsa-mir-1291, hsa-mir-142, hsa-mir-146a, hsa-mir-146b, hsa-mir-155, hsa-mir-17, hsa-mir-181a-1, hsa-mir-181a-2, hsa-mir-18a, hsa-mir-19a, hsa-mir-19b-1, hsa-mir-19b-2, hsa-mir-20a, hsa-mir-21, hsa-mir-223, hsa-mir-25, hsa-mir-26a-1, hsa-mir-26a-2, hsa-mir-26b, hsa-mir-27a, hsa-mir-342,
hsa-mir-373, hsa-mir-511, hsa-mir-572, hsa-mir-92a-1, hsa-mir-92a-2, hsa-mir-93
